GO term: costamere
Species: Macaca mulatta
Database: Gene Ontology annotations
Description: Regular periodic sub membranous arrays of vinculin in skeletal and cardiac muscle cells, these arrays link Z-discs to the sarcolemma and are associated with links to extracellular matrix.
Identifier: GO:0043034
Parent terms: is a cellular anatomical structure; part of myofibril
Aspect: cellular component
Evidence codes: IBA biological aspect of ancestor; IEA electronic annotation

Genes annotated directly (2):
- SMPX (small muscle protein X-linked): is active in, IBA | located in, IEA
- SYNM (synemin): is active in, IBA | located in, IEA

Genes annotated directly: located in, IEA (8):
AHNAK, DMD, FXR1, HOMER1, KRT19, LOC695267, PGM5, VCL
